Organism: Homo sapiens
Source: Gene Ontology annotations
Aspect: cellular component
Evidence codes: IBA biological aspect of ancestor; IDA direct assay; IEA electronic annotation; ISS sequence or structural similarity

Genes annotated directly (16):
- APC2 (APC regulator of Wnt signaling pathway 2): colocalizes with, IDA PMID:25753423
- CARMIL1 (capping protein regulator and myosin 1 linker 1): part of, ISS; IEA
- CD2AP (CD2 associated protein): part of, IDA PMID:10339567
- DPYSL3 (dihydropyrimidinase like 3): part of, ISS; IEA
- DUSP22 (dual specificity phosphatase 22): part of, IDA PMID:20018849
- ESPN (espin): part of, ISS PMID:8799813
- JAM3 (junctional adhesion molecule 3): part of, IDA (part of retinal pigment epithelial cell) PMID:19060272
- KPTN: colocalizes with, IDA PMID:24239382
- MYO1A (myosin IA): part of, IDA PMID:9858156
- MYO1C (myosin IC): part of, IDA PMID:9858156
- MYO3A (myosin IIIA): part of, IDA PMID:12672820
- MYO6 (myosin VI): part of, IDA PMID:9852149
- NCKAP1 (NCK associated protein 1): part of, ISS (part of vascular associated smooth muscle cell; part of lamellipodium; part of vascular associated smooth muscle cell; part of ruffle); IEA
- PDLIM4 (PDZ and LIM domain 4): part of, IDA PMID:10826496; IBA
- RAC3 (Rac family small GTPase 3): part of, IDA PMID:16525025
- SPECC1L (sperm antigen with calponin homology and coiled-coil domains 1 like): part of, IBA; IEA

Genes annotated directly: part of, IBA (10):
- PRICKLE4 (prickle planar cell polarity protein 4)
- TMSB15B (thymosin beta 15B)
- TMSB15A (thymosin beta 15A)
- PDLIM2 (PDZ and LIM domain 2)
- PDLIM1 (PDZ and LIM domain 1)
- SPECC1 (sperm antigen with calponin homology and coiled-coil domains 1)
- LDB3 (LIM domain binding 3)
- PDLIM3 (PDZ and LIM domain 3)
- PDLIM5 (PDZ and LIM domain 5)
- PDLIM7 (PDZ and LIM domain 7)

Genes annotated directly: part of, IEA (4):
ACTG1, ARPC3, BLOC1S6, MYO18B

GO term: filamentous actin
A two-stranded helical polymer of the protein actin.
Identifier: GO:0031941
Synonyms: F-actin
Parent terms: is a protein-containing complex; part of actin filament
